Disease: familial adenomatous polyposis 1
Species: Mus musculus
Database: Alliance of Genome Resources disease annotations
Description: A familial adenomatous polyposis that is characterized by predisposition to cancer and that has material basis in heterozygous mutation in the APC gene on chromosome 5q22. Affected individuals usually develop hundreds to thousands of adenomatous polyps of the colon and rectum, a small proportion of which will progress to colorectal carcinoma if not surgically treated.
Identifier: DOID:0080409
Synonyms: adenocarcinoma in adenomatous polyposis coli; FAP1
Parent terms: is a familial adenomatous polyposis; is a autosomal dominant disease
Evidence codes: IEA electronic annotation

Associated genes (2):
- Apc2 (APC regulator of WNT signaling pathway 2): implicated via orthology, IEA based on Apc (Dme), Apc2 (Dme)
- Apc (APC, WNT signaling pathway regulator): implicated via orthology, IEA based on APC (Hsa), Apc (Dme), Apc2 (Dme)
